Organism: Macaca mulatta
Source: Gene Ontology annotations
Aspect: molecular function
Evidence codes: IBA biological aspect of ancestor; IEA electronic annotation

Genes annotated directly (3):
- ABCC11 (ATP binding cassette subfamily C member 11): enables, IBA; IEA
- ABCC4 (ATP binding cassette subfamily C member 4): enables, IEA
- ABCC5 (ATP binding cassette subfamily C member 5): enables, IEA

Further genes annotated to more specific terms (24):
ANKH, LOC695041, LOC719811, LRRC8A, PANX1, SLC17A9, SLC19A1, SLC25A17, SLC25A23, SLC25A24, SLC25A25, SLC25A31, SLC25A4, SLC25A41, SLC25A42, SLC25A43, SLC25A5, SLC25A51, SLC25A52, SLC25A53, SLC35B2, SLC35B3, SLC46A2, WARS1

GO term: purine nucleotide transmembrane transporter activity
Enables the transfer of a purine nucleotide, any compound consisting of a purine nucleoside esterified with (ortho)phosphate, from one side of a membrane to the other.
Identifier: GO:0015216
Parent terms: is a nucleotide transmembrane transporter activity
Child terms with annotated genes: adenine nucleotide transmembrane transporter activity (24); guanine nucleotide transmembrane transporter activity (5); purine ribonucleotide transmembrane transporter activity (20); purine nucleotide uniporter activity (1)
